Organism: Homo sapiens
Source: miEAA, miRTarBase mature

microRNAs (11):
hsa-miR-1294 hsa-miR-31-5p hsa-miR-3150b-3p hsa-miR-4316 hsa-miR-4689 hsa-miR-4784 hsa-miR-545-5p hsa-miR-548m hsa-miR-595 hsa-miR-615-3p hsa-miR-6858-5p

microRNA set: HOXC13
